Relations of Homo sapiens LNP1 in curated interaction databases, through Pathway Commons

LNP1 interacts with AHCYL2 (BioGRID) [PMID 33961781]; ANAPC10 (BioGRID) [PMID 27097363]; ANAPC4 (BioGRID) [PMID 27097363]; CDC20 (BioGRID) [PMID 27097363]; CDC27 (BioGRID) [PMID 27097363]; DDX39A (BioGRID) [PMID 32393512]; FZR1 (BioGRID) [PMID 27097363]; GAN (BioGRID) [PMID 33961781]; GAPDH (IntAct/BioGRID) [PMID 30021884]; GLUL (BioGRID) [PMID 33961781]; GPRIN2 (BioGRID) [PMID 32296183]; LYN (BioGRID) [PMID 23503679]; NDUFAF5 (BioGRID) [PMID 33961781]; NUDT12 (BioGRID) [PMID 33961781]; PITRM1 (BioGRID) [PMID 33961781]; PM20D2 (BioGRID) [PMID 33961781]; RAE1 (BioGRID) [PMID 27097363]; TRPC4AP (BioGRID) [PMID 33961781]; YWHAB (BioGRID) [PMID 33961781]; YWHAE (BioGRID) [PMID 33961781]; YWHAG (BioGRID) [PMID 33961781]; YWHAH (BioGRID) [PMID 33961781]; YWHAQ (BioGRID) [PMID 33961781]; YWHAZ (BioGRID) [PMID 33961781].